IRE1-TRAF2-ASK1 complex
Gallus gallus, Gene Ontology annotations

A protein complex of the endoplasmic reticulum membrane that consists of IRE1 (Inositol-requiring enzyme-1), TRAF2 (TNF receptor-associated factor 2) and ASK1 (Apoptosis signal-regulating kinase 1, a MAP3K).

Identifier: GO:1990604
Parent terms: is a membrane protein complex; is a endoplasmic reticulum protein-containing complex; part of endoplasmic reticulum membrane
Aspect: cellular component
Evidence codes: IBA biological aspect of ancestor; IEA electronic annotation

Genes annotated directly (4):
- ERN1 (endoplasmic reticulum to nucleus signaling 1): part of, IBA; IEA
- ERN2 (endoplasmic reticulum to nucleus signaling 2): part of, IBA; IEA
- MAP3K5 (mitogen-activated protein kinase kinase kinase 5): part of, IEA
- TRAF2 (TNF receptor associated factor 2): part of, IBA; IEA
